Organism: Homo sapiens
Source: ChEA3 tissue library, brain
Content: genes co-expressed with the factor in samples of this tissue

Co-expressed genes (300):
CLIP2, GDI1, PDZD4, CADM4, ADGRB2, MTSS2, LRRC4B, BRSK1, FKBP8, PEA15, GNB1, MEGF8, MAPK8IP1, ITM2C, NSMF, KIF1A, ADGRL1, NYAP1, EVI5L, GRK2, SEPTIN5, GIT1, LMTK3, MAP3K10, ATN1,
SBF1, ABCA3, NRXN2, PALM, DLG4, THRA, SLC22A17, PPP1R9B, FAM131B, B3GAT1, PSD2, DIRAS1, CACNG7, SCAF1, OLFM2, SGSM2, PSD, GRIK5, KIFC2, TLE5, CLSTN3, MAPK8IP3, TNPO2, PRRC2A, ASPNAT,
SEPTIN3, FAM168A, ZC3H7B, EEF1A2, GNAO1, GRINA, SDC3, ZNF358, CLSTN1, PIP4K2B, ADORA1, JPH3, RHOB, HDAC5, NCS1, DNAJC5, NFIX, ZBTB47, TNK2, AGAP3, PPFIA3, BTBD2, PSAP, CEP170B, MLC1,
TOM1L2, DNAJB2, ARHGEF4, ADD1, PCDHGC3, APBB1, MINK1, TESK1, RIMS4, HCN2, USF2, SNPH, RUSC2, SCAMP5, JPH4, GNAS, PIP5K1C, SV2A, SLC25A23, TMEM151B, NLGN2, SREBF2, ATXN7L3, GSK3A, GABBR1,
APLP1, CTIF, APC2, MAPT, CLPTM1, RUSF1, PLEKHM2, TMEM59L, ITPK1, ARHGAP23, TAOK2, MAP4, CIC, STMN3, NACC2, ATP1A3, PPP2R5B, ABR, ARF3, MLLT6, CLIP3, FBXO41, TMEM132A, DAB2IP, LHFPL4,
KLC2, ZBTB4, IRF2BP1, TTBK1, RUNDC3A, PRKAR1B, ITPKB, DMTN, ZER1, ARHGEF25, NDFIP1, SIRPA, PLPPR2, DGKZ, PPP1R12C, SH3GLB2, DKK3, HIP1R, NPTXR, IQSEC1, RP5-1187M17.10, ANAPC2, CD99L2, FBXL16, MGAT3,
MAPRE3, ABHD8, B4GAT1, DUSP8, ACAP3, REEP2, GPR162, LYNX1, AP2B1, IGSF8, SNN, AC255361.1, CLU, ST6GALNAC6, SPTBN2, TMEM240, ELFN2, C2orf72, PNPLA6, PLD3, SLC6A1, SYN1, KNDC1, TPPP, EPB41L1,
ADGRB1, DCTN1, LRP1, CACNB1, CTNND2, KLHDC3, KIF3C, COBL, SARAF, LY6H, ARHGEF2, ATP6AP1, SHISA4, KCNF1, ATP2A2, NBL1, AJM1, ZMIZ2, CNTNAP1, KCNJ9, PACSIN1, ARNT2, USP20, SUN2, APP,
NISCH, KCNAB2, CPE, SYP, NEURL4, CALM3, MAPK8IP2, ATP6V0E2, RAB6B, DVL1, PNCK, MGAT5B, SPOCK2, IQSEC2, DTX3, FOXO4, WBP2, NEURL1, NDRG2, CASKIN1, MADD, SNRNP70, KCNQ2, STX1B, ATP13A2,
TNFSF12, APBA2, ABAT, FAIM2, CDK5R2, PPP2R2C, TMEM259, PODXL2, FAM107A, GGT7, GDF1, KIF5A, PITPNM1, SRCIN1, SHISA7, SLC8A2, ABCA2, CDC42BPB, PTPA, FAM219A, SYNPO, RAB3A, ATP1B2, CERS1, CAMTA2,
SYT7, SYNGR1, TMCC2, IQSEC3, CTXN1, SCRN1, MTCH1, RIMS3, CPLX2, BEGAIN, NRSN2, DGCR2, ACO2, PBXIP1, NFE2L1, ANXA6, TBC1D9B, UNC5A, TOLLIP, MGRN1, KCNJ10, NCDN, CBX7, DNM1, GNL1,
PHF1, SYT13, CSPG5, MEF2D, PCSK1N, NUCB1, SLC32A1, B4GALNT4, PI4KA, INTS1, ADAP1, SPRYD3, NDRG4, SLC6A17, PHYHIP, RTP5, ATP1A2, SCRT1, SPTAN1, CA11, LGI3, SEZ6L2, SHANK1, PITPNM3, GNG7

Transcription factor: ZNF853 (zinc finger protein 853)
